Organism: Canis lupus familiaris
Source: Gene Ontology annotations
Aspect: biological process
Evidence codes: IEA electronic annotation; ISS sequence or structural similarity

Genes annotated directly (2):
- FZD3 (frizzled class receptor 3): involved in, IEA
- CTNNB1 (catenin beta 1): involved in, IEA; ISS

GO term: negative regulation of mitotic cell cycle, embryonic
Any process that stops, prevents or reduces the rate or extent of progression through the embryonic mitotic cell cycle.
Identifier: GO:0045976
Synonyms: down regulation of progression through embryonic mitotic cell cycle; down-regulation of progression through embryonic mitotic cell cycle; downregulation of progression through embryonic mitotic cell cycle; negative regulation of embryonic mitotic cell cycle; negative regulation of embryonic mitotic cell cycle progression; negative regulation of progression through embryonic mitotic cell cycle
Parent terms: is a regulation of mitotic cell cycle, embryonic; is a negative regulation of mitotic cell cycle
Regulates: negatively regulates mitotic cell cycle, embryonic
